PROX2 (prospero homeobox 2)
Homo sapiens, ChEA3 tissue library, liver

Content: genes co-expressed with the factor in samples of this tissue

Co-expressed genes (300):
AC092646.1, NDE1P2, ZEB2, UBR1, GPATCH2L, EEF1A1P32, RP11-43D4.2, STARD9, FAM186A, RP11-681L4.2, OPN1MW3, BLZF2P, THUMPD1, ANKRD28, AP004289.1, RP5-1049G16.4, DENND4A, PCNX4, RP11-475E11.2, TRA2B, HSPA8P15, USP33, SENP5, ZC3HAV1, RP5-1041C10.3,
RP11-428G5.7, HERC1, VPS13C, MLANA, RP11-114G11.3, CEP135, EFCAB13, OR3D1P, SIAH3, AGO3, REV3L, UNGP3, SMG1P4, LRRTM2, ZNF835, RP1-217P22.2, RP11-9G10.1, ALG10B, NIBAN3, ZNF207, C11orf16, RP11-295P9.2, AC011999.1, RP11-560B16.5, NOS1,
RP11-115A14.1, ZNF451, SYCP1, CENPC, CLHC1, KDM5A, SMG1P3, CCDC144CP, RPS2P41, MYCBP2, FAM13B, ARID1B, INTS2, IQCJ, AC073065.3, GVQW1, SMG1P1, NPAT, FCRL1, CFAP206, RP11-23B7.4, PPP3R2, MYCBPAP, RP11-313H3.1, ZNF847P,
RP11-177C12.4, RP11-29B11.5, SMG1, LRBA, AC092570.3, TAS2R13, CCR8, OR13D1, KRR1P1, HNRNPH1, RP11-39E3.5, AP000769.1, TEX28, RP11-484D4.3, RP11-746P2.6, ZNF92P2, CDKAL1, MCM8, ARID2, PPP5D1P, MRPL42P2, ZNF37BP, SBNO1, USP29, SPATA31G1,
RP11-10F11.2, SMAD2, CLASP2, DDHD1, CTD-2011G17.1, MTND5P33, BX682235.1, RP11-571E6.1, HDAC1P2, RP11-312B18.1, RP11-454P7.1, NUCLEOLINP1, OR5AP2, OR8A2P, RP6-127F18.2, OR7E37P, NR2C2, CTA-326K9.1, MRPL15P1, RP11-409C19.2, THAP12P6, CTB-161J7.2, RP11-55C6.1, SFPQ, KYNUP1,
NMD3P2, SETP16, RP1-172N19.4, CEP295NL, RP11-93L14.1, TPP2, RP11-678G14.6, LDHAL6CP, RP11-60C6.6, DEFB125, UBE2D3P3, OR5D13, UHRF2, ZNF850, OR5AR1, CNGB1, RP11-44N12.4, RP11-14N4.1, NUP98, OR7G2, GNPATP, RP11-1K3.1, KRTAP25-1, CDX4, NR1H5P,
OR10T1P, RP4-667H12.4, OR1N2, RP11-758I14.2, FAM217A, RP1-142F18.2, ZNF734P, OR9R1P, MRPS33P3, LARP1BP3, RP4-717M23.2, DNAH3, VN1R6P, CARD8, TSEN2P1, UBR4, IFNA14, RP11-119H12.3, OR4A2P, OR4D11, DEFB136, KCTD9P6, RP11-37J13.1, RP11-296C13.1, TRBV24-1,
AFG2A, ICE2P2, RP11-566K19.9, KB-1562D12.3, PIKFYVE, NIFKP8, RP13-75G22.1, RP6-60B16.1, OR2B4P, OR10K1, TMPRSS11A, LYPLA1P2, MARK2P8, AHCYP5, KRTAP19-7, REG1CP, CRYGA, RP11-68D16.2, RP11-822E23.3, SPANXN2, RP11-25C15.1, OR4D9, ARF1P1, CTD-2336H13.1, PSMD10P1,
RP11-196G18.1, PPP1R10P1, RP11-344G13.2, ZNF479, CYCSP5, RP11-421N10.1, RP5-1158E12.2, RP11-10A7.1, OR10AK1P, ASNSP6, OR4D6, DDX43P2, AC112220.2, RP11-511P7.4, RRM2P4, MTCO2P4, MMS22L, RP11-1G11.2, NOL9, RPL32P14, RP1-302D9.5, PDS5B, RAD51B, PAN3, OR4F14P,
RPA2P2, TOP2B, YR211F11.2, RP1-107N3.1, RP11-1003J3.1, PCNAP1, STATH, RP11-68D16.1, LRRC34P1, RP11-158C21.2, RP11-807E13.2, RP11-28O3.1, OR5D3, TRBV8-1, RP11-543F8.3, RP11-665E10.5, RP11-536P16.4, TRAPPC2P2, RP11-345K9.3, RP11-530I17.2, HSPD1P15, CTC-535M15.1, OR5BL1P, RP11-451F14.1, TIMM17BP1,
WDR95P, PRSS37, MRPS18BP2, DUSP12P1, CRYGC, JMJD1C, PABPC1P1, TRAV11, SMCHD1, RP11-185H22.1, RP11-420H19.1, RP11-307N16.7, RP1-321E8.4, CTD-2342I9.1, TEX14, HELB, RP11-680E19.2, ZNF8-ERVK3-1, PAPOLG, VN1R8P, MDN1, FCRL4, RP1-168P16.3, ASCL3, AMMECR1LP1,
MEGF11, ZNF33CP, ATM, FAM47DP, MAP3K19, LL0XNC01-221F2.2, MEIOC, ZNF709, RP11-485O14.1, ZGRF1, PRELID3BP6, SLC9B1P2, RP11-39E3.4, RP11-1008M1.1, CTC-830E23.1, RP11-69M1.1, SRSF10P1, GEMIN2P2, OR6P1, RP11-170L9.1, RGR, MOXD2P, SH2D4B, RP11-65E10.1, TRDMT1
